GO term: cellular response to Thyroid stimulating hormone
Species: Macaca mulatta
Database: Gene Ontology annotations
Description: Any process that results in a change in state or activity of a cell (in terms of movement, secretion, enzyme production, gene expression, etc.) as a result of a Thyroid stimulating hormone stimulus.
Identifier: GO:1904401
Parent terms: is a response to Thyroid stimulating hormone; is a cellular response to glycoprotein
Aspect: biological process
Evidence codes: IEA electronic annotation

Genes annotated directly (1):
- SLC5A5 (solute carrier family 5 member 5): involved in, IEA
